# autosomal recessive nonsyndromic hearing loss 88

Organism: Homo sapiens
Source: GenCC gene-disease validity submissions

Genes (1):
- ELMOD3 (ELMO domain containing 3): limited (autosomal recessive, Ambry Genetics); limited (autosomal recessive, Labcorp Genetics (formerly Invitae)) PMID:251362 PMID:24039609

Identifier: MONDO:0014182
